Organism: Mus musculus
Source: TransmiR v3, ChIP-seq

Level 1: binding at a predicted promoter (19):
- mmu-mir-7053
- mmu-mir-3093
- mmu-mir-155
- mmu-mir-204
- mmu-mir-6393
- mmu-mir-5620
- mmu-mir-7044
- mmu-mir-12206
- mmu-mir-3062
- mmu-mir-5118
- mmu-mir-2136
- mmu-mir-6236
- mmu-mir-7004
- mmu-mir-6350
- mmu-let-7c-1
- mmu-mir-8115
- mmu-mir-9-1
- mmu-mir-99a
- mmu-mir-101c

Level 2: binding at a promoter supported by high-throughput data (5):
- mmu-mir-301a
- mmu-mir-3084-1
- mmu-mir-6905
- mmu-mir-7031
- mmu-mir-7045

Transcription factor: Atrx (ATRX, chromatin remodeler)
